GO term: cellular response to high density lipoprotein particle stimulus
Species: Sus scrofa
Database: Gene Ontology annotations
Description: Any process that results in a change in state or activity of a cell (in terms of movement, secretion, enzyme production, gene expression, etc.) as a result of a high density lipoprotein particle stimulus.
Identifier: GO:0071403
Synonyms: cellular response to high-density lipoprotein particle stimulus
Parent terms: is a cellular response to lipoprotein particle stimulus
Child terms with annotated genes: high density lipoprotein particle mediated signaling (1)
Aspect: biological process
Evidence codes: IEA electronic annotation

Genes annotated directly (2):
- ADAM17 (ADAM metallopeptidase domain 17): involved in, IEA
- ABCG4 (ATP binding cassette subfamily G member 4): involved in, IEA

Further genes annotated to more specific terms (1):
- SCARB1 (scavenger receptor class B member 1)
